Disease: Autosomal recessive centronuclear myopathy
Species: Homo sapiens
Database: Orphanet rare diseases and associated genes
Description: A rare autosomal recessive congenital myopathy characterized by numerous centrally placed nuclei on muscle biopsy and clinical features of a congenital myopathy including facial weakness, ocular abnormalities (ptosis and external ophthalmoplegia) and predominant proximal muscle weakness of variable severity with possible distal involvement.
Identifier: ORPHA:169186
Parent terms: is a Neurological muscular channelopathy due to a genetic ryanodine receptor defect; is a Centronuclear myopathy; is a Qualitative or quantitative defects of titin

Associated genes (4):
- BIN1 (bridging integrator 1): disease-causing germline mutation(s) (loss of function), PMID:17676042
- RYR1 (ryanodine receptor 1): disease-causing germline mutation(s), PMID:20839240
- SPEG (striated muscle enriched protein kinase): disease-causing germline mutation(s), PMID:25087613
- TTN (titin): disease-causing germline mutation(s), PMID:23975875
